GO0033572 transferrin transport
Homo sapiens, miEAA, miRWalk GO mature

microRNAs (49):
- hsa-let-7a-5p
- hsa-let-7b-5p
- hsa-let-7c-3p
- hsa-let-7e-5p
- hsa-miR-1-3p
- hsa-miR-106b-5p
- hsa-miR-124-3p
- hsa-miR-125a-3p
- hsa-miR-125a-5p
- hsa-miR-128-3p
- hsa-miR-130a-3p
- hsa-miR-130b-3p
- hsa-miR-132-3p
- hsa-miR-155-5p
- hsa-miR-15b-5p
- hsa-miR-16-5p
- hsa-miR-181a-5p
- hsa-miR-18a-3p
- hsa-miR-192-5p
- hsa-miR-196a-5p
- hsa-miR-19b-3p
- hsa-miR-200a-3p
- hsa-miR-215-5p
- hsa-miR-218-5p
- hsa-miR-22-3p
- hsa-miR-221-3p
- hsa-miR-26b-5p
- hsa-miR-30a-5p
- hsa-miR-30c-5p
- hsa-miR-3200-3p
- hsa-miR-320a-3p
- hsa-miR-335-5p
- hsa-miR-34a-5p
- hsa-miR-361-5p
- hsa-miR-374b-5p
- hsa-miR-421
- hsa-miR-423-3p
- hsa-miR-423-5p
- hsa-miR-4326
- hsa-miR-484
- hsa-miR-503-5p
- hsa-miR-615-3p
- hsa-miR-769-3p
- hsa-miR-769-5p
- hsa-miR-877-3p
- hsa-miR-9-5p
- hsa-miR-92a-3p
- hsa-miR-98-5p
- hsa-miR-99a-3p
